Organism: Homo sapiens
Source: Probes & Drugs

Targets (163):
- ABCB1: biochemical pActivity 5.7; cellular pActivity 4.58
- ABCB1A: cellular pActivity 4.88
- ABCB1B: cellular pActivity 4.86
- ACHE: biochemical pActivity 5.14; cellular pActivity 4.73
- ADORA1: cellular pActivity 5.02
- ADORA2A: cellular pActivity 4.97
- ADORA3: cellular pActivity 5.68
- ADRA1D: cellular pActivity 5.68
- ADRA2A: cellular pActivity 5.62
- ADRA2B: cellular pActivity 5.62
- ADRB1: cellular pActivity 5.02
- ADRB3: cellular pActivity 5.32
- AGTR2: cellular pActivity 4.86
- AMPC: biochemical pActivity 4.4
- AR: biochemical pActivity 5.33
- BCHE (butyrylcholinesterase): biochemical pActivity 5.27
- CACNA1C: cellular pActivity 5.52
- CACNA1D: inhibitor
- CACNA1F: inhibitor
- CACNA1S: inhibitor
- CACNB1 (calcium voltage-gated channel auxiliary subunit beta 1): inhibitor
- CACNB2: inhibitor
- CACNB3: inhibitor
- CACNB4: inhibitor
- CHRM1: cellular pActivity 5.71
- CHRM2: cellular pActivity 5.58
- CHRM3: cellular pActivity 5.84
- CHRM4: cellular pActivity 5.92
- CNR1: biochemical pActivity 4.73
- CYP121: biochemical pActivity 7.14
- CYP125: biochemical pActivity 5.34
- CYP142: biochemical pActivity 5.4
- CYP144: biochemical pActivity 6.01
- CYP17A1: biochemical pActivity 6.61
- CYP19A1 (cytochrome P450 family 19 subfamily A member 1): biochemical pActivity 6.22
- CYP1A2: biochemical pActivity 5.58
- CYP2C19: biochemical pActivity 7.4; cellular pActivity 7.8
- CYP2C9: biochemical pActivity 6.5; cellular pActivity 6.7
- CYP2D6: biochemical pActivity 6.0; cellular pActivity 6.0
- CYP2J2: biochemical pActivity 6.22
- CYP3A4: biochemical pActivity 6.3; cellular pActivity 7.0
- CYP51A1: cellular pActivity 6.7
- CYP8B1: inhibitor; biochemical pActivity 6.68
- DNAB: biochemical pActivity 5.37
- DRD1 (dopamine receptor D1): cellular pActivity 5.35
- DRD2 (dopamine receptor D2): cellular pActivity 5.14
- DRD3: cellular pActivity 5.73
- DRD4: cellular pActivity 5.04
- EGFR: cellular pActivity 4.53
- ERBB2: cellular pActivity 4.56
- ERG11: inhibitor
- FFP: biochemical pActivity 4.34
- FYN: cellular pActivity 5.38
- GAA: biochemical pActivity 4.3
- GRM6 (glutamate metabotropic receptor 6): cellular pActivity 5.19
- HIF1A: biochemical pActivity 5.3
- HMOX1: biochemical pActivity 5.24
- HMOX2 (heme oxygenase 2): biochemical pActivity 4.35
- HPL: biochemical pActivity 4.19
- HRH2: cellular pActivity 5.18
- HTR1A (5-hydroxytryptamine receptor 1A): cellular pActivity 5.06
- HTR1B: biochemical pActivity 4.86
- HTR2A (5-hydroxytryptamine receptor 2A): cellular pActivity 5.68
- HTR2B: cellular pActivity 5.36
- HTR2C: cellular pActivity 5.42
- HTR6: cellular pActivity 5.13
- HTT (huntingtin): biochemical pActivity 4.45
- IDO1: biochemical pActivity 5.42; cellular pActivity 5.54
- IDO2 (indoleamine 2,3-dioxygenase 2): cellular pActivity 5.17
- KCNA1 (potassium voltage-gated channel subfamily A member 1): inhibitor
- KCNA10: inhibitor
- KCNA2: inhibitor
- KCNA3: inhibitor
- KCNA4: inhibitor
- KCNA5: inhibitor
- KCNA6 (potassium voltage-gated channel subfamily A member 6): inhibitor
- KCNAB1: inhibitor
- KCNAB2: inhibitor
- KCNB1: inhibitor
- KCNB2: inhibitor
- KCNC1: inhibitor
- KCNC2: inhibitor
- KCNC3: inhibitor
- KCNC4: inhibitor
- KCND1: inhibitor
- KCND2: inhibitor
- KCND3: inhibitor
- KCNE1: inhibitor
- KCNE2: inhibitor
- KCNE3: inhibitor
- KCNE4: inhibitor
- KCNE5: inhibitor
- KCNF1 (potassium voltage-gated channel modifier subfamily F member 1): inhibitor
- KCNG1: inhibitor
- KCNG2: inhibitor
- KCNG3: inhibitor
- KCNG4: inhibitor
- KCNH1: inhibitor
- KCNH2: biochemical pActivity 5.74
- KCNH3: inhibitor
- KCNH4: inhibitor
- KCNH5: inhibitor
- KCNH6: inhibitor
- KCNH7: inhibitor
- KCNH8: inhibitor
- KCNJ12: inhibitor
- KCNJ14: inhibitor
- KCNJ2: inhibitor
- KCNJ4: inhibitor
- KCNMA1: inhibitor
- KCNMB1: inhibitor
- KCNMB2: inhibitor
- KCNMB3 (potassium calcium-activated channel subfamily M regulatory beta subunit 3): inhibitor
- KCNMB4: inhibitor
- KCNN1: inhibitor
- KCNN2: inhibitor
- KCNN3: inhibitor
- KCNN4 (potassium calcium-activated channel subfamily N member 4): inhibitor
- KCNQ1: inhibitor
- KCNQ2: inhibitor
- KCNQ3 (potassium voltage-gated channel subfamily Q member 3): inhibitor
- KCNQ4: inhibitor
- KCNQ5: inhibitor
- KCNS1: inhibitor
- KCNS3: inhibitor
- KCNV1: inhibitor
- KCNV2 (potassium voltage-gated channel modifier subfamily V member 2): inhibitor
- KMT2A: biochemical pActivity 5.18
- LMNA: biochemical pActivity 6.7
- MAOA: biochemical pActivity 4.42
- MAOB (monoamine oxidase B): biochemical pActivity 4.88
- MAPK1: biochemical pActivity 4.45
- MAPT: biochemical pActivity 4.62
- MC3R: cellular pActivity 4.76
- MC4R: cellular pActivity 4.92
- MC5R: cellular pActivity 4.66
- MDH1: biochemical pActivity 4.6
- MEN1: biochemical pActivity 5.18
- NOS2: inhibitor
- NOS3: inhibitor
- NPSR1: biochemical pActivity 5.0
- NR1I2: partial agonist; biochemical pActivity 5.7
- NR3C1: biochemical pActivity 5.54
- OPRD1: cellular pActivity 5.7
- OPRK1: cellular pActivity 5.38
- OPRM1: cellular pActivity 5.42
- ORAI1 (ORAI calcium release-activated calcium modulator 1): cellular pActivity 4.28
- PGR: biochemical pActivity 5.27
- PTGS2: cellular pActivity 4.59
- RAD51: biochemical pActivity 5.02
- RECQL: biochemical pActivity 7.55
- RORC: biochemical pActivity 4.9
- SLC29A1: biochemical pActivity 4.52
- SLC6A2: cellular pActivity 5.54
- SLC6A3: cellular pActivity 5.82
- SLC6A4: biochemical pActivity 4.55; cellular pActivity 6.24
- TACR1: cellular pActivity 5.3
- TACR2: cellular pActivity 5.56
- TBXAS1: cellular pActivity 6.58
- TP53: biochemical pActivity 4.8
- TRPM2: antagonist
- TRPV5 (transient receptor potential cation channel subfamily V member 5): blocker
- USP2: biochemical pActivity 4.6

Compound: MICONAZOLE
